# P450-containing electron transport chain

Organism: Schizosaccharomyces pombe
Source: Gene Ontology annotations
Aspect: biological process
Evidence codes: IEA electronic annotation

A electron transport chain in which one or more electron carriers operate to transfer electrons from donors to a cytochrome P450 protein or domain. Electron carriers operating in this chain include FAD-containing flavoproteins or domains, FMN domains, ferredoxins and cytochrome b5. The reduced cytochrome P450 functions as the terminal oxidase and participates in a wide range of biochemical pathways.

Genes annotated directly (1):
- etp1 (monooxygenase-ferredoxin fusion protein): involved in, IEA

Identifier: GO:0140647
Parent terms: is a electron transport chain
